Organism: Homo sapiens
Source: miEAA, miRWalk GO mature

microRNAs (14):
- hsa-miR-215-5p
- hsa-miR-335-5p
- hsa-miR-17-5p
- hsa-mir-31
- hsa-miR-34a-5p
- hsa-let-7b-5p
- hsa-miR-769-3p
- hsa-miR-155-5p
- hsa-miR-25-3p
- hsa-miR-192-5p
- hsa-miR-135b-5p
- hsa-miR-17-3p
- hsa-let-7c-5p
- hsa-miR-31-5p

microRNA set: GO0005513 detection of calcium ion
